# Duct principal cell, Kidney

Organism: Mus musculus
Source: CellMarker 2.0
Tissue: Kidney
Condition: normal

Marker genes (1):
- Stc1 (stanniocalcin 1): experiment (PMID 31015462)

Papers: Sex-specific and pleiotropic effects underlying kidney function identified from GWAS meta-analysis. Nature communications 2019 (PMID 31015462)
